Organism: Homo sapiens
Source: Harmonizome dataset HuGE Navigator Gene-Phenotype Associations
Set type: phenotype
Association: gene-phenotype associations by automated GWAS curation
Measurement: genetic association by text-mining

Genes (70):
AANAT ABCC9 ACE ADA ADK ADORA1 ADORA2A AHCY APOE AR ATXN1 ATXN2 ATXN3 BDNF BHLHE40 BHLHE41 BMAL1 BMAL2 BRCA1 BRCA2 CACNA1A CLOCK COMT CREB1 CRHR1
CRY1 CRY2 CSNK1E DAOA DBP DISC1 ESR1 FTO GAD1 GRIA3 HLA-DQB1 IL13 IL1R2 IL6 LRRK2 MAOA MTNR1B NFIL3 NFKB2 NPAS2 NR1D1 NR3C1 NRXN3 NT5C1B NT5E
NTRK2 P2RX7 PER1 PER2 PER3 RORA SLC28A1 SLC28A2 SLC29A1 SLC29A2 SLC29A3 SLC29A4 SLC6A4 TEF TIMELESS TIPIN TMEM18 TNF TPH2 UBE3A

Gene list: Sleep Disorders
